MEIS2 (Homo sapiens): relations recorded in MSigDB transcription factor motif sets

MEIS2 has its expression controlled by AHR; ALX1; CBFA2T2; CBFA2T3; CDX2; CEBPA; CREB1; E2F1; EBF2; ELK1; ESRRA; ETS2; FOXA1; FOXC1; FOXM1; FOXO1; FOXO3; FOXO4; GATA1; GATA3; GATA4; GFI1; GTF2A1; GTF2A2; GTF3A.
MEIS2 has its expression controlled by HLF; HNF1A; HNF4A; IRF1; IRF8; JUN; LEF1; MAF; MAFG; MAZ; MECOM; MEIS1; MYOG; NF1; NR1H4; NR3C1; OR5I1; PAX2; PAX4; PBX1; PDX1; PITX2; POU1F1; POU2F1; POU6F1.
MEIS2 has its expression controlled by RB1; REPIN1; RFX1; RORA; RUNX1; RXRB; SMAD4; SP1; SPI1; SPZ1; SRF; STAT3; STAT6; TCF3; TFDP1; TP53; TRAF4; VDR; ZBTB14; ZEB1; ZHX2; ZNF384.